Organism: Homo sapiens
Source: miEAA, miRWalk GO mature

microRNAs (7):
- hsa-miR-1-3p
- hsa-miR-192-5p
- hsa-miR-215-5p
- hsa-miR-221-3p
- hsa-miR-29b-3p
- hsa-miR-335-5p
- hsa-miR-92a-3p

microRNA set: GO0060296 regulation of cilium beat frequency involved in ciliary motility
